NDE1
Homo sapiens, miEAA, NPInter mature

microRNAs (25):
- hsa-miR-191-3p
- hsa-miR-3180-3p
- hsa-miR-518c-3p
- hsa-miR-25-3p
- hsa-miR-875-3p
- hsa-miR-652-3p
- hsa-miR-3185
- hsa-miR-3190-5p
- hsa-miR-769-3p
- hsa-miR-744-3p
- hsa-miR-7-2-3p
- hsa-miR-877-3p
- hsa-miR-3196
- hsa-miR-1286
- hsa-miR-100-5p
- hsa-miR-1205
- hsa-miR-589-3p
- hsa-miR-936
- hsa-miR-4271
- hsa-miR-1202
- hsa-miR-378a-5p
- hsa-miR-3116
- hsa-miR-3065-3p
- hsa-miR-151a-3p
- hsa-miR-181b-3p
